# phosphatase activity (GO:0016791)

Organism: Caenorhabditis elegans
Source: WormEnrichr library Coexpression Predicted GO Molecular Function 2018
Set type: genes predicted for the term from their co-expression with genes already linked to it

Genes (96):
Y70G10A.3, prk-1, anmt-3, lin-18, ugt-66, gcp-2.1, dcar-1, mxl-3, svh-2, zipt-2.1, hif-1, ccch-1, pde-6, nhr-8, sma-10, vhp-1, Y47G6A.5, kin-29, aat-5, gpdh-2, soc-2, fut-1, cyp-33C7, tdo-2, mct-4,
alh-12, ace-2, unc-43, R07E3.1, mef-2, fbxl-1, sulp-7, D2030.2, ppm-2, saeg-1, camt-1, B0303.11, acl-12, sma-5, twk-8, C18B12.4, bar-1, azin-1, tom-1, mop-25.1, gon-2, lgc-50, nhl-1, mak-1, prk-2,
ctl-2, pcp-1, mdl-1, swt-1, kin-2, dlk-1, ztf-17, pde-4, trak-1, klp-4, F21D12.3, ZC190.4, F09G2.1, mboa-2, kcc-2, slc-25A37, cest-26, pept-3, unc-14, Y4C6B.2, mca-2, unc-94, nkb-3, Y92H12A.2, swt-3,
tpa-1, kgb-1, nhx-4, fat-6, fshr-1, mlk-1, alh-4, vha-5, cdc-50.B, cpna-1, ctl-1, zipt-13, tps-2, unc-82, R11F4.1, unc-49, catp-1, hpd-1, psd-1, hmit-1.3, gob-1
